Organism: Homo sapiens
Source: MSigDB 2026.2.Hs, Reactome pathways

Members (6):
SLC25A1, SLC25A10, SLC5A8, SLC25A11, SLC5A12, SLC17A5

Set: REACTOME_ORGANIC_ANION_TRANSPORT_BY_SLC5_17_25_TRANSPORTERS
Organic anion transport by SLC5/17/25 transporters
Exact source: R-HSA-428643
